Compound: cinnarizine
Species: Homo sapiens
Database: DSigDB
Evidence: ChEMBL activity

Targets (5):
- CDK1 (cyclin dependent kinase 1)
- CFL1 (cofilin 1)
- JUN (Jun proto-oncogene, AP-1 transcription factor subunit)
- NPSR1 (neuropeptide S receptor 1): Potency 12589.3 nM
- TP53 (tumor protein p53)
